palmoplantar keratoderma-deafness syndrome
Rattus norvegicus, Alliance of Genome Resources disease annotations

A syndrome characterized by sensorineural hearing loss and progressive hyperkeratosis of the palms and soles that has material basis in heterozygous mutation in the GJB2 gene on chromosome 13q12.11.

Identifier: DOID:0111505
Synonyms: diffuse palmoplantar keratoderma with deafness; focal palmoplantar keratoderma with sensorineural deafness; hereditary palmoplantar keratoderma with deafness; Palmoplantar Hyperkeratosis-Deafness Syndrome; Palmoplantar Hyperkeratosis-Hearing Loss Syndrome; palmoplantar keratoderma and sensorineural deafness
Parent terms: is a autosomal dominant disease; is a sensorineural hearing loss; is a syndrome; is a palmoplantar keratosis
Evidence codes: IEA electronic annotation

Associated genes (1):
- Gjb2 (gap junction protein, beta 2): implicated via orthology, IEA based on GJB2 (Hsa)
